tRNA dimethylallyltransferase activity
Danio rerio, Gene Ontology annotations

Catalysis of the reaction: adenosine(37) in tRNA + dimethylallyl diphosphate = N(6)-dimethylallyladenosine(37) in tRNA + diphosphate.

Identifier: GO:0052381
Synonyms: dimethylallyl-diphosphate:tRNA dimethylallyltransferase activity; tRNA N6-adenosine-37 dimethylallyltransferase activity
Parent terms: is a transferase activity, transferring alkyl or aryl (other than methyl) groups; is a catalytic activity, acting on a tRNA
Aspect: molecular function
Evidence codes: IBA biological aspect of ancestor; IEA electronic annotation

Genes annotated directly (1):
- trit1 (tRNA isopentenyltransferase 1): enables, IEA; IBA
